Clostridium Infections
Homo sapiens, Rat Genome Database disease ontology annotations

Infections with bacteria of the genus CLOSTRIDIUM.

Identifier: DOID:9006732
Synonyms: Clostridium Infection; Clostridium infectious disease; commensal Clostridium infectious disease
Parent terms: is a Gram-Positive Bacterial Infections
Child terms with annotated genes: Clostridium difficile colitis (2); gas gangrene (1)
Evidence codes: IEP expression pattern; ISO sequence orthology

Genes annotated directly (2):
- MARCO (macrophage receptor with collagenous structure): exacerbates, ISO PMID:20810988
- IL27 (interleukin 27): IEP PMID:29140433

Further genes annotated to more specific terms (3):
- IL23A (interleukin 23 subunit alpha)
- IL33 (interleukin 33)
- GSN (gelsolin)
